MFE296
Homo sapiens, Harmonizome dataset DepMap CRISPR Gene Dependency

Endometrial Carcinoma cell line (Cancer Dependency Map)

Link: https://depmap.org/portal/cell_line/ACH-000879
Set type: cell line
Association: gene-cell line associations by sensitivity of cell line to gene knockdown
Measurement: relative cell proliferation

Genes (1534):
TAS2R5, SH2D1A, TAS2R39, EEF1AKMT1, CLCN1, SH3GL2, KCNIP4, LIPA, PRELID2, HMGN5, EYS, SGCD, ZNF790, CNBD1, C6orf58, PTPN22, RAD51AP1, ECHDC1, PPFIBP2, TDO2, ABCD2, ADAM17, ZNF154, MTMR2, EVI2B,
KDM4C, IL7, QTRT2, LIPK, CAAP1, PDLIM2, EFNB2, MAK, CASP3, PAM, RAP2C, TMEM42, HBB, USP40, LEKR1, CNGA1, SMIM21, MCMDC2, USP46, NEK5, DORIP1, EIF4G3, GSAP, PRKAG2, SPANXN4,
S100A10, SCIN, TYK2, ERG28, ADAM10, GPR22, SGCB, POLK, CEP126, IFNA8, CTSA, BBS10, UBE2E2, HACD4, GIMAP8, MAMDC2, ZNF175, GRAMD2B, MROH9, SAXO6, GBP7, ZNF682, CLCA1, ZNF570, ZNF221,
DHRS11, DSEL, SPINT4, CAPNS2, KRTAP27-1, PLCL2, OTUD4, TPD52L1, PHTF2, IFNA5, NEMP2, DDI1, LRRC19, CTSG, DDAH1, RWDD2B, ZBTB37, NUCKS1, LYSMD4, CPA5, C2orf15, TMEM45A, ZNF441, ZNF823, TERB2,
PYGO1, ITIH1, VANGL1, KIAA1210, LPCAT2, AGL, RBM44, RELL1, CDADC1, ATL1, ECM2, CMA1, CXCL9, S1PR2, BIVM, ANGPTL1, ZNF880, FGFR2, SELE, ZNF586, MARK1, LGALS3, ZFAND1, SPEF2, CEP162,
ELAC1, VGLL2, UGT2B4, SIRPD, PARP11, GDPGP1, NPY1R, ZNF280D, RALB, FBXO25, VN1R1, CSNK2A2, ALDH1L2, MS4A2, LIPJ, KLRD1, EFCAB13, IFT56, DEPDC7, TESK2, CACNG3, PMCH, TIMD4, KCNA4, GKAP1,
ZNF343, RIMOC1, DENND5B, FBXL4, CLEC4A, SRGN, SLC22A16, ADAM2, AKNAD1, PTEN, SCEL, PPP2R1B, AGO4, ICOS, THUMPD2, DLX2, ASAH1, RALGPS1, RNF182, NDUFS6, PHTF1, FXYD6, METTL18, NOXRED1, FBXO44,
ERP44, AGK, AGBL3, ZNF564, ZNF837, C1S, CABCOCO1, NDUFA12, S100B, IFIT1, ZNF2, KLRC1, MORN2, GNAI1, RABEP1, ZNF222, CROT, DNAJB7, YIPF1, C5orf52, C9orf153, FKBP15, CPA6, SLC25A40, DUS4L,
PPP3CB, SEC14L2, ZC3H11D, NAP1L3, ZMYM1, TLR7, DDX50, C1orf21, SLC6A4, SKAP2, RGN, S100A12, LPGAT1, ZNF501, A2ML1, TCEAL1, FXYD4, ZBED8L, CD55, EFHB, KCNA2, SPO11, ATF2, KRT13, PITHD1,
TMEM71, PIK3R3, AGR3, IRAK4, HMGB4, VN1R2, NANP, ARB2A, RIIAD1, CHEK2, DCAF17, ASGR1, SH2D1B, TIGD6, ELMOD1, ANGPTL5, FAM171B, ADGRE3, MTERF1, HESX1, CHD1L, CTRL, TMEM67, CATSPERE, PNMA2,
SP8, TMIGD1, NIT2, CEP57L1, HSDL2, COMMD1, LY86, HGF, HS3ST5, ZNF383, OFD1, PARP8, GPR21, TXNDC12, TTYH3, ZNF814, METTL9, ENTPD4, MX1, FAM220A, SLC46A3, LPA, ANKRA2, ZNF345, SMIM8,
NECAB2, LGALS12, ZNF547, SYCP3, PCDHGB1, SETMAR, LRRC28, PTCH1, TEX55, SAT2, SPZ1, HPS5, FKBP7, TPH1, KIAA0753, TCTN3, CNTRL, RNASET2, RAD21L1, METTL6, TMEM196, PDK1, PANK1, ACBD7, VNN2,
DAZL, TDRD12, BCAP29, FBXO43, STAM2, TMBIM4, CFAP47, MYO6, KRTAP25-1, AADACL4, TAS2R40, B4GALT4, TBK1, COPRS, SLC35B3, MAP2K4, VGLL3, DHCR7, RLN1, RFPL2, ZNF251, TMEM184C, OOSP2, ZNF311, CD200R1L,
COX7B2, AADACL3, CCDC30, TYW1, FAM133A, PTPN4, ZNF808, KIF9, GLRA2, FEZ1, TJAP1, PLD5, UGT1A5, TOM1L2, LIAT1, DYNLT2, OARD1, C11orf65, IFT38, GRAMD4, RASSF3, RAD18, USP16, TSPAN12, TIAM2,
CAPZA2, ZNF613, TBC1D8B, GORAB, ZBED11, SEC22C, UGT3A2, MIPOL1, NMI, ILRUN, COXFA4L3, NWD2, ARL3, GARNL3, AHCYL2, SCAND3, CHD6, ST8SIA6, ZNF425, GSDMC, MTERF2, POGLUT1, EPB41L4B, BBS4, SNTA1,
GPR183, PGBD1, GHDC, MRGPRX1, RFPL3, ATRAID, SPANXN2, FAM177A1, SEC14L1, RBAK, TMED6, TRIM59, PLEKHB2, HENMT1, CYP3A43, DSC2, FAM217B, ELN, KBTBD4, ANKRD46, LRG1, CALR3, ZNF665, TNFRSF10C, CCDC181,
TEX12, GALK2, SPINK9, RGS13, NCKAP5L, TMEM161B, HEMGN, MTF2, ADORA1, CYSLTR1, EIF1B, PDGFD, ZYX, DDX17, RAD9B, ILDR2, HNRNPH3, SULT6B1, DNAJC28, COL6A6, CTSL, IRAG1, HS3ST3A1, HPF1, ANGEL2,
PCDHA8, TMEM237, CHP2, CETN2, SLTM, ZNF749, INPP5F, BARHL2, FLVCR2, RXYLT1, KIF3B, GPCPD1, PWWP3B, TEX47, RTKN2, TMEM156, BLTP3B, LRRC4, GRK4, SMAP2, LRRC43, UBE2B, IL5RA, HSBP1L1, BCO2,
PLPPR5, XIRP2, BPIFC, RBMS1, CDKN3, MARCKSL1, TINAG, DCUN1D5, CFL2, CFAP36, ARHGAP6, CIB4, JARID2, SLAMF1, TBC1D32, RD3L, ZCCHC3, MAP7D2, ZFP28, FRMD7, ANKMY2, PTN, RIN2, CIMIP2B, ZNF706,
TBC1D19, GALNTL5, SPRY1, DYNC2LI1, RHBDL2, C1QA, TFPI, IGLL5, DPYSL3, TAAR2, SLC25A33, RGS11, FAM47B, TMEM220, SEC31B, GDF3, L3MBTL3, NME7, CCDC90B, CEP83, HSF5, PEG3, SEC22A, GCA, SAA4,
SLC19A2, ZNF540, OAT, MYCBPAP, ADAMTS10, ZNF543, KRTAP24-1, FAM20C, CNTLN, TP53INP1, SNRK, C3orf62, KANK4, COBLL1, CHL1, VAX1, TMEFF1, RAB5IF, IL36R, FRRS1L, LYRM1, IHO1, LMOD3, ATP5MJ, PCMT1,
ZNF10, ZNF418, RWDD1, TTLL6, TBX19, OPRPN, TBC1D9, GLYATL3, SLC49A4, LAX1, IL1RAPL2, HYAL4, SERPINB1, TAAR1, POC1B, PIBF1, TENT2, SIRT4, PCMTD2, ZNF484, GNAL, AFG1L, RNF24, CDYL2, AHSA1,
GRB14, DENND10, SAXO2, DNAJB2, ADNP2, SELENOK, SPAM1, CSRP1, SPATA17, AGER, ZSCAN4, BRS3, PRKACB, SPIN3, TRAF4, ANGEL1, TLR6, FHL3, HYKK, CT83, LYRM7, TMEM97, SLC30A6, RCSD1, WRN,
POPDC3, GTSF1L, CCDC89, DSG4, IFITM10, MEF2A, SERPINB6, CCNY, HYCC1, ATXN1L, TSPAN19, ITGA1, GPR34, HDGFL3, ACVR2A, PIGW, TMEM14B, TMOD1, TIMP3, C8orf58, FAM217A, PCGF1, ENTREP1, DBX2, STK4,
PAIP1, LIPF, XAGE2, ZNF184, SYCP1, DCDC1, PHACTR2, FKBP1B, ARL1, GLT1D1, MBD4, CFAP210, C4BPB, ZBTB8A, RPL22L1, C7orf33, MOGAT3, PUS10, PRR14L, TSLIG2, CYP4F12, YIPF4, GABARAP, SERPINA6, CRYZ,
ZNF248, ZNF267, HNRNPH2, SLIT2, CDC42SE2, ZPBP, ZFP37, TMEM212, MGAT4D, ZNF28, GTF2I, PPL, FDXACB1, ACSM3, EFCAB11, TMEM248, SLC38A6, C1QTNF12, TMEM126B, CFH, CSNK1G3, C8orf74, TNMD, ZNF480, SMYD3,
SERP1, JHY, EZH2, TMEM18, SEMG1, NEK7, BEX3, LHX8, SYT4, GRPR, COL19A1, TGM4, CLXN, GPR139, PPP1R15A, PPM1M, IFT57, TDRD10, CFAP96, PCDHB2, CHPT1, CWF19L1, THSD4, TMEM147, LARGE2,
NRIP3, KIAA0586, PCMTD1, CCNYL1, ERAP2, CIMAP3, BAG3, ACY3, ICA1, SMIM20, H4C2, TTC3, ZNF677, GHITM, ZNF510, ZNF160, TRIML2, CCK, PCDHA2, NCKIPSD, KLHL2, ZFYVE16, MS4A13, GPBP1L1, SLC46A2,
ACACB, CXorf38, ATG4A, CFAP206, CNBP, SLC28A2, NXPE3, KATNAL2, UBLCP1, CALCOCO2, MS4A3, ORMDL3, CCR4, LUM, DPPA4, HOXD8, IFT81, KIAA1958, IQCB1, STX3, PTCD2, LATS1, FKBP14, APBB1IP, SARAF,
RO60, MMP7, CTIF, SP7, DEFB125, OCIAD2, FSHR, CAGE1, ZNF90, NARF, MAEL, PNPLA8, SUCLA2, SPATA31G1, KLHDC10, RAB5A, ZNF146, CHGA, PRRT2, UBFD1, TMCO2, ZFYVE27, RNF133, ZNRF2, MRPL1,
MPPE1, DPYSL5, KMO, OSBPL8, FZD3, WWC2, IL2RA, TRAFD1, TMEM144, TM4SF20, ZNF430, RBM26, RNF34, DYDC2, CHP1, SMIM13, GRXCR2, CCDC54, SRI, SHC3, MLANA, ZNF22, IL18RAP, RHOT1, ITGB8,
PLPP1, NGEF, NUCB2, SAMTOR, SHLD1, IFNA10, ZNF282, TTC33, SULT2A1, DEDD, TMC5, PLSCR1, MS4A6A, PIWIL3, CELA1, SCGB2A2, ACSL5, CD63, TMEM178A, LMX1A, DNAH14, CRLF3, MS4A12, STAP1, ZNF208,
LITAF, SLC16A4, RNF128, CTXN2, TAS2R7, SLC25A53, SCYL2, SERTAD3, RIPPLY3, HOXB9, ZNF607, SERINC3, CCDC148, CFAP221, ARMCX1, GABRA4, FAM227B, ACAT1, TRA2A, RNF19A, SMCO3, AKR1C3, KYAT3, PIWIL1, FGF21,
KRTAP19-1, IDS, FCER1A, SMCHD1, TMC2, MAGED1, GLYATL2, ERLN, FERRY3, SLFN5, BTRC, UCK2, EFHC2, MAGEC1, MOB3B, CCDC88A, LCA5L, AKAP3, MSANTD4, CASD1, CRP, AKT1, ARHGAP20, DEFB121, GARIN1B,
SYCE1L, BOLA3, GNA13, KLHL5, MYCBP, ZNF557, ZFP30, FAM9B, BIRC2, MLYCD, EVI5, TMEM116, SLC44A3, DIPK1A, IL27, ZNF605, SYT14, RBM45, MOAP1, GLTPD2, ZNF449, ZC3HAV1, ZNF75A, TRIM36, MTMR8,
TRMT11, ECI2, MCTP2, KCNAB1, UEVLD, UBE2D2, APOOL, TAB3, RAB28, PLA2G1B, ADGRL4, TAF9B, ZDHHC4, CMTM1, RRP8, C17orf75, GOLGA7B, SEMA3D, MGMT, HSF2BP, NAP1L1, SRSF5, COMMD3, PVALB, UTP14C,
FDCSP, ACR, RRH, IDH1, EXTL2, DPY19L1, PLXDC2, SFXN3, MITD1, MIEF1, PRR19, FAM161A, RBIS, MR1, CNOT6, C1orf54, MAJIN, ACAP2, DTNB, ABCA1, CAMK1D, TTC5, TMEM217, NSD3, PARP2,
UBE2J1, PABPC5, LUZP4, CFAP77, GMFB, MRPS33, CFAP92, PPARA, SH3BGRL2, LRTM1, TRABD2A, STAT4, RMDN3, MAPK1IP1L, UBE2D1, CCNB2, LAD1, DDX43, COCH, APCDD1L, TEKT1, GAL3ST4, TMEM186, GNAT3, PBX3,
HIKESHI, ST7, C5orf22, ZFP62, DCAF6, DENND1C, CCNG2, AKT3, GDNF, WDR44, NSFL1C, FSCN3, CYP39A1, SCN3A, LACTB, PLA1A, SCNN1G, DLEC1, SSH3, ETV4, MANEA, IDI2, FAM222B, TMEM176B, PRKG1,
GPR85, MLH3, RNASEH1, ZNF426, POGLUT2, APOL5, GABRA6, COX19, ZNF669, AIDA, ANKRD50, TTC39A, FAIM, NLRP1, MCF2L2, KREMEN1, LHX1, IFNGR1, HMGXB4, LEAP2, TBATA, SLC25A25, PACRG, RAD54B, F11,
LRIF1, MVB12A, SPINK14, MTMR10, MICU2, RDH12, GTF2H5, FAM135A, STPG2, GSTA5, ZNF202, CIMAP1A, EPS15L1, TXN2, ZDHHC2, HSF2, SCAPER, SLC39A14, CNOT7, WNT5A, CRYBA1, MYT1L, CD244, TALDO1, LRRC36,
CFAP97D1, ANKIB1, CYP3A5, LYRM2, CCAR2, FBXL5, ZNF726, PLEKHA8, CCDC150, POU2F1, LTF, GABRA1, HPX, ELAPOR2, CRYGA, STX7, CUL5, ZNF358, RGS10, FLRT3, ODF2L, TNP2, SCARF1, GML, IFIT5,
SLC39A12, SLC38A11, ZNF597, STOM, NDUFB5, BIRC3, TFB1M, TECPR2, CALD1, GPR18, MTFR2, PNMA1, IFT88, ZNF714, PAK1, NUP42, CYP27C1, FCRL4, ZNF891, RCN2, CHST9, NOSTRIN, MAGEH1, PFDN4, TNFSF18,
AMDHD1, TRIM46, CAPZA3, RHEBL1, USP45, ARMCX4, PNLDC1, ZNF827, PLPP2, CCDC175, TCN2, HAAO, TMC3, NEDD4, CFAP184, CCDC69, FNBP1L, CD59, ZNF83, PPID, ALDH4A1, PMEPA1, UBE2U, TXNL1, CYP2B6,
GCNA, IL18, BST1, TBC1D23, MRPL11, HMGCL, LGI1, SLC9A7, MOSPD2, HIBCH, IL20, SLC35G2, RGS22, SETBP1, XPNPEP1, ATP1B1, TCHH, MAP2K5, CELF5, ASIP, ZNF43, IL13RA2, ASB8, REG3A, SERPINB9,
TDRKH, ELOA2, ICA1L, GK2, SNX6, CRBN, SLC35G1, DRC8, CLEC17A, CUZD1, BOD1L1, CHI3L1, CCDC122, CETN3, ZNF641, ARAP2, SLC10A7, UBXN10, WFDC13, SLFNL1, IFI6, H1-3, TTC23, IQUB, ARMC12,
SPCS1, RFTN2, NDUFAF6, LRRC7, IGF2BP3, IFT20, GCNT1, HOXC6, WDR5B, CEMIP2, SLITRK6, CUTC, CFAP90, CUTA, VCAN, MORC3, NAA16, ARL13B, RBM20, TASP1, ZNF212, WFDC11, MRPS18C, GYS1, DAB2,
TMEM167B, PROX1, ABLIM2, ZNF776, FPR2, TDP1, CRX, SPAG9, SPDYA, SLFN14, ZNF583, PDE5A, KANSL1L, ALG10, ITGA5, PAPOLA, PREPL, WDR27, TBX15, PRKAG1, HEXB, STH, TXNDC16, KLB, ADAMTS4,
TMEM68, ZNF529, ABCA5, GSK3B, CYBRD1, DHRS12, SPATA18, ZNF534, NHS, RBM41, KCNK10, SNX14, LPAR6, SLC4A8, ZNF708, STK3, PSEN1, FNDC7, METTL15, GALNT3, CIMAP2, NLK, SULT4A1, SLC67A1, HIPK3,
MAN2A1, HPR, ZNF215, PPIP5K2, CHST8, TATDN1, ZNF839, TAS2R8, CYP2R1, RECQL, RAB21, FRMD4B, GGCT, ARHGAP30, CAMK4, SWAP70, ZNF165, TAGAP, LRRC39, SOS1, STAU2, SOCS4, TMEM244, KRTCAP2, ATP6V0A1,
FASTKD3, HMOX2, SESN3, GRAMD1C, RNF10, ZSWIM3, RAPGEFL1, ZC3H14, NCR3LG1, PIGF, GUCY2F, MIXL1, AUH, CACNG6, SLC35B4, B4GALT3, DIPK2A, SLCO1C1, ZNF14, MMAA, MTMR1, CCDC17, METTL24, UGT1A9, RASA1,
CFAP69, LMAN2L, KLLN, ZMYM5, PPP2CB, SLC22A10, CLEC4E, TM9SF4, SCOC, CBX5, ZNF189, RNF2, BAG5, SFT2D2, DPEP1, ZFX, ST8SIA2, EYA1, TANK, PTP4A1, PIK3R1, CEP112, TSHB, DRAM2, SUMF1,
MRPL40, KLHL18, VWC2L, GUF1, TMEM215, NCOA6, CFDP1, SLCO2B1, LEPROT, CCDC120, ZNF439, SRPX2, HES7, DEFB129, GOLGB1, TRPC5, SETDB2, UNC119, NDUFB2, TMEM130, SNX1, VAMP4, AOPEP, GFRA2, MYBPH,
GOSR1, MTERF3, ZNF57, AOAH, LBHD1, GBE1, ZNF92, SERTAD4, CYP2D6, DNAJC24, POLN, CPA2, CHRNA3, C16orf89, UVRAG, LUC7L, FEM1B, BSCL2, ZNF587B, WWOX, PGBDF, PKNOX2, REPS2, ZSCAN23, MTPN,
LRRC37B, TTBK1, CEP95, MYT1, CHPF2, TMEM200A, ITGA2, PLEK, PMS2, PSG11, SCN7A, RCOR2, NRDC, AKNA, AP1S3, CCNDBP1, MPRIP, ACOT6, NCOA1, COQ3, MYOC, GSTM2, NARS2, CMBL, ITGA2B,
SNTN, ATP6V1B1, PALS2, ZNF286A, SLCO6A1, NOA1, OCRL, IL5, PCNP, MYH4, COIL, SCN8A, ZDHHC7, LY96, ZNF490, AP1S2, HAPLN1, RILP, FOXH1, C11orf16, MTAP, MB, CER1, DLX3, ZNF594,
RESF1, EN1, PRELP, PRAME, CPNE4, SCLT1, ZNF600, SAMD4A, TWF1, PLAAT3, RND2, GARIN6, C1GALT1, SPP1, ARHGAP35, CNIH1, PRCC, PRTG, SLC35D2, UGGT2, IBA57, ADA, POLDIP3, ZDHHC13, STARD3NL,
TIMMDC1, GPR63, UPRT, WWP1, FBXL2, LIN7C, TNFSF8, LPL, ATP13A3, FAM91A1, PHACTR4, EFCAB5, SOX2, RSBN1, RMDN2, SIRT2, YWHAQ, SCG2, FLG2, COQ7, RNF103, HMSD, ZNF223, ACAD9, BAZ2B,
ZNF789, FOLH1, TLK1, CFP, PYURF, CBX4, IFT52, NDUFAF5, SCYL3, RDX, NAGK, DSPP, CC2D2A, NKAPD1, ABITRAM, HS6ST2, SRGAP1, IFI44, RGS7BP, RTN4IP1, SCN3B, DARS2, SLC25A4, CCR7, CCR2,
NHLRC4, SCN10A, ZFP2, RNF141, ITGB1BP1, LYSMD3, NMRK1, FABP2, SMS, EMC2, DLD, ATXN3L, LIPN, ATE1, AP3S1, GKN2, TAF4B, EED, KLHL28, TNS3, DNAJC5G, ZNF91, PCDHGC5, MTG1, GLO1,
ZNF649, APOL1, PPCS, SPTLC3, TRIQK, IGSF1, UCHL3, LCN15, DNAAF6, WASF2, BATF, DYDC1, ABCD3, CD9, CD19, ZNF483, PROKR2, BDKRB1, SAMD10, DMAC2, BSN, RUNDC1, ARMH1, CXorf58, USH1C,
PPP1R3E, HTR3E, PDZD9, AKIP1, IFI27, SEC24A, OSTF1, TAS2R19, SLITRK2
